Organism: Mus musculus
Source: Enrichr library MGI Mammalian Phenotype 2017
Set type: genes associated with a phenotype

Genes (35):
- Acvr2b (activin receptor IIB)
- Agtr2 (angiotensin II receptor, type 2)
- Aldh1a2 (aldehyde dehydrogenase family 1, subfamily A2)
- Arhgap35 (Rho GTPase activating protein 35)
- Bcl2 (B cell leukemia/lymphoma 2)
- Bmp4 (bone morphogenetic protein 4)
- Bmp7 (bone morphogenetic protein 7)
- Crim1 (cysteine rich transmembrane BMP regulator 1)
- Dlg1 (discs large MAGUK scaffold protein 1)
- Dnah5 (dynein, axonemal, heavy chain 5)
- Etv4 (ets variant 4)
- Eya1 (EYA transcriptional coactivator and phosphatase 1)
- Gata2 (GATA binding protein 2)
- Gdnf (glial cell line derived neurotrophic factor)
- Grem1 (gremlin 1, DAN family BMP antagonist)
- Hoxa13 (homeobox A13)
- Igf2bp1 (insulin-like growth factor 2 mRNA binding protein 1)
- Ilk (integrin linked kinase)
- Lgr4 (leucine-rich repeat-containing G protein-coupled receptor 4)
- Nos3 (nitric oxide synthase 3, endothelial cell)
- Notch2 (notch 2)
- Pax2 (paired box 2)
- Pbx1 (pre B cell leukemia homeobox 1)
- Pds5a (PDS5 cohesin associated factor A)
- Plxnb2 (plexin B2)
- Rdh10 (retinol dehydrogenase 10 (all-trans))
- Ret (ret proto-oncogene)
- Sall1 (spalt like transcription factor 1)
- Sall4 (spalt like transcription factor 4)
- Six1 (sine oculis-related homeobox 1)
- Six2 (sine oculis-related homeobox 2)
- Slit3 (slit guidance ligand 3)
- Tfcp2l1 (transcription factor CP2-like 1)
- Trp53 (transformation related protein 53)
- Wnt11 (WNT family member 11)

Gene set: MP:0003446 renal hypoplasia
